Organism: Homo sapiens
Source: Harmonizome dataset CTD Gene-Chemical Interactions
Set type: chemical
Association: gene-chemical associations by manual literature curation
Measurement: association by literature curation

Genes (10):
CYP1A2, L1CAM, SLC47A2, GRIN2B, CYP3A4, SLC47A1, SLC22A2, GRIA1, CYP2D6, HTR3A

Gene set: Ondansetron
Link: http://ctdbase.org/detail.go?type=chem&acc=D017294
